Gene list: PDE10A
Species: Homo sapiens
Database: Harmonizome dataset Pathway Commons Protein-Protein Interactions
Description: phosphodiesterase 10A. The protein encoded by this gene belongs to the cyclic nucleotide phosphodiesterase family. It plays a role in signal transduction by regulating the intracellular concentration of cyclic nucleotides. This protein can hydrolyze both cAMP and cGMP to the corresponding nucleoside 5' monophosphate, but has higher affinity for cAMP, and is more efficient with cAMP as substrate. Alternatively spliced transcript variants have been described for this gene. [provided by RefSeq, Dec 2011] (NCBI Entrez Gene Database, 10846)
Link: http://www.ncbi.nlm.nih.gov/gene/10846
Set type: interacting protein
Association: protein-protein associations from low-throughput or high-throughput protein-protein interaction data
Measurement: association by data aggregation

Genes (6):
- TOP1 (DNA topoisomerase I)
- CASP3 (caspase 3)
- WDR3 (WD repeat domain 3)
- UBC (ubiquitin C)
- PRKACA (protein kinase cAMP-activated catalytic subunit alpha)
- PPAT (phosphoribosyl pyrophosphate amidotransferase)
